# Pluripotency cells, Dermal fibroblast

Organism: Homo sapiens
Source: singleCellBase
Tissue: Dermal fibroblast

Markers, PMID 30982595 (2):
- POU5F1 (POU class 5 homeobox 1)
- NANOG (Nanog homeobox)

Papers: Human Pluripotency Is Initiated and Preserved by a Unique Subset of Founder Cells
